# Tethering factors (TETH-F)

Organism: Drosophila melanogaster
Source: FlyBase gene groups

Coiled-coil homodimeric tethering factors (TETH-CCH) (12):
CG5447, CG9356, GCC185, GCC88, GM130, Gmap, Golgin104, Golgin245, Golgin84, Golgin97, lva, Tmf

Tethering complexes (TETH-C) (43):
Cog3, car, l(3)76BDm, gry, Cog7, Sec10, Trs20, Sec5, Sec6, SIDL, Cog1, Vps33B, scat, brun, Vps39, Vps16A, Vps50, Trs31, dor, Vps53, Vps8, Cog6, Cog2, Vps11, fws,
Trs33, Cog8, Exo70, Cog4, Trs23, Vps52, Vps16B, Sec8, CG9067, Exo84, Bet3, Bet5, CG11396, Sec3, Sec15, CG4953, Vps51, lt

Identifier: FBgg0000102
Child terms with annotated genes: Coiled-coil homodimeric tethering factors (TETH-CCH) (12); Tethering complexes (TETH-C) (43)
